Organism: Homo sapiens
Source: LncTarD

Negatively regulated targets (1):
- SLC7A5 (solute carrier family 7 member 5): Lung cancer, ceRNA(miR-126), cell proliferation(+); PMID 29277611

Regulator (lncRNA or gene): PVT1-5
